Organism: Mus musculus
Source: miEAA, miRPathDB GO Biological process mature

microRNAs (2):
- mmu-miR-133b-3p
- mmu-miR-3062-5p

microRNA set: neurotransmitter metabolic process
